# Juvenile colonic polyposis

Organism: Homo sapiens
Source: Human Phenotype Ontology gene annotations

The presence of more than 5 juvenile polyps of the colon. The term juvenile polyps refer to a special histopathology and not the age of onset as the polyp might be diagnosed at all ages. The juvenile polyp has a spherical appearance and is microscopically characterized by overgrowth of an oedematous lamina propria with inflammatory cells and cystic glands.

Genes with this phenotype in their diseases (3):
- BMPR1A (bone morphogenetic protein receptor type 1A): polyposis syndrome, hereditary mixed, 2 (OMIM:610069); Hereditary mixed polyposis syndrome (ORPHA:157794, frequent)
- GREM1 (gremlin 1, DAN family BMP antagonist): Hereditary mixed polyposis syndrome (ORPHA:157794, frequent)
- SMAD4 (SMAD family member 4): juvenile polyposis/hereditary hemorrhagic telangiectasia syndrome (OMIM:175050, 12/12)

Identifier: HP:0012198
Parent terms: is a Hamartomatous polyposis; is a Large intestinal polyposis
